Organism: Sus scrofa
Source: Gene Ontology annotations
Aspect: molecular function
Evidence codes: IBA biological aspect of ancestor; IEA electronic annotation

Genes annotated directly (2):
- TMC2 (transmembrane channel like 2): enables, IBA; IEA
- TMC1 (transmembrane channel like 1): contributes to, IEA | enables, IBA

Genes annotated directly: enables, IBA (6):
TMC3 TMC4 TMC5 TMC6 TMC7 TMC8

Genes annotated directly: enables, IEA (4):
- PIEZO1
- PIEZO2
- TMEM63A (transmembrane protein 63A)
- TMEM63B (transmembrane protein 63B)

Further genes annotated to more specific terms (2):
KCNK4, KCNK10

GO term: mechanosensitive monoatomic ion channel activity
Enables the transmembrane transfer of an monoatomic ion by a channel that opens in response to a mechanical stress.
Identifier: GO:0008381
Synonyms: mechanically gated channel activity; mechanically-gated channel activity; mechanically-gated ion channel activity
Parent terms: is a monoatomic ion channel activity; is a gated channel activity
Child terms with annotated genes: mechanosensitive monoatomic cation channel activity (5)
